Organism: Caenorhabditis elegans
Source: Gene Ontology annotations
Aspect: biological process
Evidence codes: NAS non-traceable author statement

Genes annotated directly (13):
- dpff-1 (Zinc finger protein dpff-1): involved in, NAS PMID:24421384
- ham-3 (SWI/SNF chromatin-remodeling accessory subunit 1): involved in, NAS PMID:23457234; NAS PMID:24421384
- let-526 (ARID domain-containing protein): involved in, NAS PMID:23457234
- pbrm-1 (Bromo domain-containing protein;HMG box domain-containing protein): involved in, NAS PMID:24421384
- phf-10 (PHD finger protein 10;PHD-type domain-containing protein): involved in, NAS PMID:23457234; NAS PMID:24421384
- snfc-5 (SWI/SNF Subunit INI1 DNA binding domain-containing protein): involved in, NAS PMID:23457234; NAS PMID:24421384
- swsn-1 (SANT domain-containing protein;SWI/SNF complex subunit SMARCC2;SWIRM-assoc_1 domain-containing protein): involved in, NAS PMID:23457234; NAS PMID:24421384
- swsn-2.2 (SWI/SNF chromatin-remodeling accessory subunit 2): involved in, NAS PMID:23457234; NAS PMID:24421384
- swsn-3 (HMG box domain-containing protein): involved in, NAS PMID:23457234; NAS PMID:24421384
- swsn-4 (SWI/SNF chromatin remodeling complex core catalytic subunit swsn-4): involved in, NAS PMID:23457234; NAS PMID:24421384
- swsn-6 (Actin-related protein 4): involved in, NAS PMID:23457234; NAS PMID:24421384
- swsn-7 (ARID domain-containing protein;SWI/SNF chromatin remodeling complex subunit swsn-7): involved in, NAS PMID:24421384
- swsn-9 (Bromo domain-containing protein): involved in, NAS PMID:23457234; NAS PMID:24421384

Complexes and other annotated entities (2):
- BAF chromatin remodeling complex: involved in, NAS PMID:23457234
- PBAF chromatin remodeling complex: involved in, NAS PMID:24421384

Further genes annotated to more specific terms (19):
spdl-1, czw-1, bir-1, bub-1, csc-1, gfi-3, mat-3, air-2, apc-11, lcmt-1, such-1, emb-27, rod-1, knl-1, zwl-1, san-1, cyb-3, bub-3, zyg-1

GO term: regulation of mitotic metaphase/anaphase transition
Any process that modulates the frequency, rate or extent of the cell cycle process in which a cell progresses from metaphase to anaphase during mitosis, triggered by the activation of the anaphase promoting complex by Cdc20/Sleepy homolog which results in the degradation of Securin.
Identifier: GO:0030071
Parent terms: is a regulation of mitotic cell cycle phase transition; is a regulation of metaphase/anaphase transition of cell cycle
Regulates: regulates metaphase/anaphase transition of mitotic cell cycle
Child terms with annotated genes: negative regulation of mitotic metaphase/anaphase transition (8); positive regulation of mitotic metaphase/anaphase transition (7); regulation of mitotic cell cycle spindle assembly checkpoint (8)
